Eye-melanocyte
Homo sapiens, Harmonizome dataset Tabula Sapiens Gene-Cell Associations

melanocyte from eye associated with CL_0000148 (Tabula Sapiens)

Set type: cell type
Association: gene-cell type associations by differential expression of gene across cell types
Measurement: gene expression by RNA-seq

Genes (100):
PMEL, DCT, MLANA, BCAN, ABCC11, TRPM1, TYRP1, GAPDHS, SLC24A5, SLC6A17, TYR, KCNJ13, SLC45A2, ABCB5, LZTS1, GPR143, QPCT, PAX3, CEP72, LCE2A, MITF, OCA2, MCOLN3, ABCC12, BIRC7,
NPFFR1, S100B, SOX1, CLEC12B, CHCHD6, HHATL, L1CAM, MDGA2, PLP1, TUBB4A, KIAA1549L, CAPN3, CITED1, GMPR, FMN1, GPM6B, CYTH3, EDNRB, CPEB2, TSPAN10, ALX1, ACCSL, TFAP2A, BBS5, MMP17,
PHLPP1, KIT, MYO5A, SLC1A4, CABLES1, TRIB2, IGSF11, ARNT2, GCNT2, PAG1, ST3GAL4, CYB561A3, STK32A, FOXD3, SLC6A15, SHC4, GSG1L, SGCD, HPS5, MYO10, ASB11, PLXNC1, SNCA, OSTM1, RAB38,
HPDL, TRIM63, OR7A5, OR7C1, GPR155, SOX10, NSG1, ROPN1B, DSTYK, PRKG2, CDK2, ZNF106, PRAME, PLEKHA5, PCSK2, TBC1D7, MIA, HPSE2, EN2, SLITRK2, TBC1D16, ADGRG1, RETSAT, FZD9, FGFBP2
